ventricular septum development
Sus scrofa, Gene Ontology annotations

The progression of the ventricular septum over time from its formation to the mature structure.

Identifier: GO:0003281
Synonyms: interventricular septum development
Parent terms: is a cardiac septum development; part of cardiac ventricle development
Child terms with annotated genes: ventricular septum morphogenesis (19)
Aspect: biological process
Evidence codes: IEA electronic annotation

Genes annotated directly: involved in, IEA (8):
- GATA3 (GATA binding protein 3)
- GATA4 (GATA binding protein 4)
- GJA5 (gap junction protein alpha 5)
- HES1 (hes family bHLH transcription factor 1)
- STRA6 (signaling receptor and transporter of retinol STRA6)
- TBX5 (T-box transcription factor 5)
- WNT11 (Wnt family member 11)
- WNT5A (Wnt family member 5A)

Further genes annotated to more specific terms (18):
- SMAD4 (SMAD family member 4)
- HEY2 (hes related family bHLH transcription factor with YRPW motif 2)
- ID2 (inhibitor of DNA binding 2)
- SMAD7 (SMAD family member 7)
- ZFPM2 (zinc finger protein, FOG family member 2)
- SLIT3 (slit guidance ligand 3)
- TGFBR1 (transforming growth factor beta receptor 1)
- ROBO2 (roundabout guidance receptor 2)
- SLIT2 (slit guidance ligand 2)
- HEYL (hes related family bHLH transcription factor with YRPW motif like)
- APLNR (apelin receptor)
- ADAMTS19 (ADAM metallopeptidase with thrombospondin type 1 motif 19)
- ZFPM1 (zinc finger protein, FOG family member 1)
- PROX1 (prospero homeobox 1)
- SOX4 (SRY-box transcription factor 4)
- SOX11 (SRY-box transcription factor 11)
- NOTCH1 (notch receptor 1)
- NKX2-5 (NK2 homeobox 5)
